Organism: Canis lupus familiaris
Source: Gene Ontology annotations
Aspect: biological process
Evidence codes: IEA electronic annotation

Genes annotated directly: involved in, IEA (5):
PACSIN1, DAB2IP, BMP7, COBL, ALK

GO term: positive regulation of dendrite development
Any process that activates or increases the frequency, rate or extent of dendrite development.
Identifier: GO:1900006
Parent terms: is a positive regulation of neuron projection development; is a regulation of dendrite development; is a positive regulation of developmental process
Regulates: positively regulates dendrite development
